Organism: Homo sapiens
Source: Enrichr library Rummagene transcription factors
Set type: gene sets mined from supplementary tables of open-access papers
Resource: https://rummagene.com/

Genes (16):
- RARG (retinoic acid receptor gamma)
- SNAI3 (snail family transcriptional repressor 3)
- IRF8 (interferon regulatory factor 8)
- NFATC2 (nuclear factor of activated T cells 2)
- RARA (retinoic acid receptor alpha)
- SMAD3 (SMAD family member 3)
- PPARD (peroxisome proliferator activated receptor delta)
- RREB1 (ras responsive element binding protein 1)
- CEBPD (CCAAT enhancer binding protein delta)
- SPIB (Spi-B transcription factor)
- MAFB (MAF bZIP transcription factor B)
- PRDM1 (PR/SET domain 1)
- PPARG (peroxisome proliferator activated receptor gamma)
- LMO2 (LIM domain only 2)
- BCL6 (BCL6 transcription repressor)
- FOS (Fos proto-oncogene, AP-1 transcription factor subunit)

Gene list: PMC2810662-gb-2009-10-11-r121-S6.XLSX-Sheet2-TCF3 TCF3
Study: PMC2810662
